Organism: Arabidopsis thaliana
Source: Plant Cistrome DAP-seq (O'Malley et al. 2016) (part 1 of 2)
Assay: DAP-seq on PCR-amplified, unmethylated leaf genomic DNA
Peaks: 11641
Target rule: peak summit from 1,000 bp upstream to 200 bp downstream of the gene start

Genes with a peak near their start (3953):
AT5G58610, AT1G18850, AT4G14165, AT3G07030, AT5G45000, AT5G19210, BSL1, AT4G23515, EM1, WAKL4, PEPKR1, AT3G45660, AT1G15350, DL1C, CR4, AT2G41170, LOL2, ABCB4, AT4G26340, AT2G43890, AT1G72900, ACS5, NTMC2T4, AT2G04500, AT4G17590,
PETC, NAC095, AT5G55350, CDC45, AT5G55060, PAO3, FLA14, AT1G24320, AT1G33420, AT1G31175, AKRP, AT2G29150, AT4G11270, AT5G14860, UGT84A2, LUT2, AT4G29490, NAK, HCEF1, NF-YA4, NRT2.4, AT2G41640, AT3G17140, AT3G45390, AT4G19750,
PAP14, AT3G51890, AOC3, EDL3, AT4G25672, AT5G18370, GCS1, AT3G46340, TRM18, AT3G07510, AT1G07160, LCR63, LACS4, AT1G23840, AT5G63180, AT4G35540, CSN5A, AT3G20160, HXK2, AT2G47210, AT3G18360, AT3G03700, AT1G06610, AT3G10415, AT4G40065,
AT3G03150, AT1G06620, AT2G39580, AT3G10720, WRKY14, SULTR4;1, AT3G03500, AT1G14455, AT1G01540, AT4G31000, PGM, AT4G36945, AT5G07650, MLO7, SDH1-2, AT3G48237, AT2G36260, AT5G20050, TAS1C, AT3G57540, MIR173, AT1G20515, AT1G65510, CSLD5, FLOT1,
CYP81D8, AT5G15030, AT4G09860, AT1G63230, AT4G24644, AT2G04860, AT3G45160, AT2G43390, AT3G60290, CGL1, ORP4A, AT4G11690, AT1G48200, AT4G30150, AT3G27930, TOM22-V, LigB, AT2G34315, AT3G53775, AT1G79130, MAP2A, LYM3, LDOX, PDE337, AT1G56610,
AT5G48465, AT3G22620, AT3G42970, AT5G23989, AT1G07485, RLP51, AT1G26380, AT1G69350, AT1G15540, CLE43, AT1G76450, NAC102, AT3G02010, UGT71D1, AT3G13594, SAE1A, AT3G13662, AT1G50750, NVL, AT2G34620, AT3G18640, AT1G70100, AT3G27420, MLO15, AT1G78560,
AT2G17600, AT4G08691, AT3G19360, AT1G65845, AT3G26910, SCL13, AT1G11920, PLDGAMMA1, AT1G02405, AT5G14470, AT1G72855, AT3G61800, AT5G51800, GSTU8, AT1G33340, AT3G21960, Nek7, AT3G09480, AT1G23560, CP12-1, CPK31, AT1G24200, AT2G25185, AT2G16586, AT4G12090,
AT4G35987, AT4G38260, AT2G21520, AT3G58520, AT2G30220, SDN1, AT5G56610, AT5G57230, AT2G28270, NPR4, AT1G20410, RABA6a, AT1G28850, ILR2, MEE14, AT2G12290, AT3G02430, GLR3.3, iPGAM1, CES101, AT4G25020, AT4G27740, AT4G13110, CRR4, AT1G56415,
AT2G32090, IOS1, AT5G13970, AT1G66090, AT5G35732, AT3G56030, AT2G46493, sks4, AT1G33840, STOP1, AT4G01735, AT2G37440, AT3G45420, AT1G21395, VTC5, AT1G10385, SOFL1, AT2G39410, LCD, AT3G44830, AT1G74640, AT4G20460, AT4G36140, NAC004, WRKY25,
SMZ, AXR4, AT3G58720, E2F1, AT2G38870, AT1G69900, AT1G33600, AT4G34420, AT2G01560, AT4G16050, AT5G41280, AT4G02320, AT1G73740, AMY2, AT5G10740, PUM13, AT1G09195, AT1G09176, PLL5, AT4G01335, ZIP9, AT4G10170, PSD2, PDAT, AT5G19750,
AGP6, GRX480, AT5G41140, ATECP31, AT3G02420, P4H2, AT4G02360, SKS6, emb1027, AT2G35260, AT4G00200, AT5G39580, AT2G44600, ALA3, AT3G27325, ARF3, IWS1, ENT1, AT3G22410, BXL3, AT1G14020, AT1G45242, RTFL11, AT1G76970, MTM2,
DMT2, AT5G24250, AT1G53200, CYP81D3, AT1G53710, AT1G63850, AT2G03821, AT5G01110, AT2G33910, AT5G48500, B73, AT1G17850, AT3G20730, PE11, CYP705A20, AT3G19630, AT2G20453, AT1G77770, BPC3, AT4G20000, PWP2, LUL3, AT3G25960, AKR4C10, AT5G38900,
AT4G10500, AT5G48560, CRR2, AT5G21070, WRKY42, LPPepsilon2, AT3G60780, AT3G24610, PAT1, CXE20, CPK6, SPP1, AT2G04090, CYP78A8, RPL24A, OFP8, AT2G28590, LCR39, AT5G52270, AT1G05675, SCRL12, AT4G24320, AT1G53610, AT5G64590, IRX1,
AT1G03270, AT5G64401, ARFB1A, CYCA2;3, AT4G39235, AT1G51840, AT5G27510, HSP60, AT3G47000, VSR6, TBL27, AT5G59410, AT4G27190, BETAG4, AT2G42360, AT5G61260, AT5G09630, AT5G03390, AT1G33475, AT3G01730, AT4G12010, CNGC8, AT1G43680, AT1G26170, AT3G06210,
AT1G53330, AT5G48675, G18F, AT1G14170, AT2G32340, HMT-1, AT3G61010, FRD3, PGLP2, FMO GS-OX5, UGT84A1, AT3G11385, AT3G01720, TRFL6, AT1G80230, EER4, AT3G29033, UGT76B1, AT3G01961, AT2G34330, AT3G08600, AT2G15327, AT1G80130, RbcX1, PME44,
AT5G64850, AT5G49555, AT1G53635, AT3G29075, BIA1, AT1G17860, AT5G60320, AT4G22980, CLPP5, AT1G51850, AT4G30020, AT3G54190, AT3G04250, AT4G09775, AT4G31136, AT4G19370, CAD6, AT2G41550, AT2G34400, AT1G15800, AT2G08986, AT5G52430, AT1G27820, AT4G28380, KCS15,
AT2G44760, THO7, VPS25, RRS1, SULTR3;5, AT4G31150, AT3G23175, AT1G33970, KCO3, NSI, AT3G48080, AT1G67635, MYB4R1, AT1G34470, AT3G13525, AT1G26771, FRS4, AT4G26380, AT5G18661, AT1G61490, AT1G26690, CML37, AT1G67540, AT1G76580, PUM6,
AT2G45500, EDA11, AT1G02410, AT2G27315, DUO1, LYK5, UPS1, AT1G68945, SDR3, AT2G13665, AT1G09410, RALFL27, EDA3, AT1G28250, AT4G14390, AT5G42325, ABCB17, AT3G56060, AT2G47890, AT5G41850, ACA1, AT1G76610, AT4G20920, AT1G60380, AT1G06070,
PAP1, APY1, AT5G03905, AT5G38910, SULTR3;1, PEX11D, AT3G47670, HSL1, CRK13, AT2G35910, AT2G39415, AT4G20770, AT4G00500, AT2G25355, AT1G63750, AT5G50930, EXO70H4, AT3G47110, PSY1, AT1G12150, AT3G28630, AT4G23470, AT3G49400, GLR1.3, MMZ2,
AT4G15670, MYB80, AT5G57750, AT3G59320, AT5G67220, AT1G69550, AT3G09750, AT2G01020, TEJ, AT1G30550, AT4G26550, AT2G07240, AT1G74790, UVH3, AT5G19151, AT2G25910, AT1G24485, AT1G48070, SK1, D2HGDH, cPT1, VSR5, CRK2, AT1G10900, JAX1,
AT3G59310, AT3G16565, AT5G17165, AT5G14850, MYB61, AT3G11405, AT3G54000, MEB2, APRL5, AT2G15170, UGT76C2, AT3G27950, AT5G62440, AT2G20562, MAPKKK14, TRM3, RHD3, AT2G23200, AT4G27852, AT4G17940, AT2G24600, AT2G31018, AT5G51300, MGD1, AT5G64790,
AT5G04840, AT1G51270, AT3G06920, AT4G25370, AT3G05727, EMB2763, AUG1, AT1G07310, AT4G09630, SCRL20, AT1G04390, AT4G33420, PP2A-2, AT4G35070, SAUL1, HEMA2, SS1, GAUT7, AT4G35360, AT1G30730, AT3G32905, RABA6b, AGD4, AT1G28810, AT1G77620,
AT1G28980, CM2, AT1G13780, NUDT4, AT5G43260, AAPT1, AT4G32765, AT1G58060, SAE2, RALFL31, AT5G38250, AT1G12451, CKB3, CAD1, AT5G51400, PSD1, AT1G11490, AT1G74300, MYB96, AT4G37950, AT1G32950, BAP2, MYB108, AT5G63195, AT4G33160,
ERF1-3, AT2G30850, TET13, AT2G37000, AT3G19800, AT1G77765, SD2-5, AT1G13010, DL1B, AT3G02320, CRK15, AT1G48080, CSN5B, AT4G37920, AT1G51240, RPL16A, AT3G51530, AT4G01090, AT3G58310, AHP5, AT5G59260, UMAMIT15, PHT3;1, TAG1, AT2G33940,
AT5G59500, AT3G13440, AT3G60540, AT2G21195, AT5G64541, AT3G19660, PDF1.5, AT1G76120, AT4G22310, AT4G27745, AT4G31985, AT3G21352, MYB6, AT4G18465, NFD1, AT1G14010, AT1G78915, AT5G44400, AT1G58225, AT2G28620, AT2G23520, AT1G59570, ALG10, AT3G18362, AT1G23440,
AT4G19985, NAC020, AT3G15357, AT5G57040, AT3G13800, IDL1, AT1G05700, AT1G69520, AT4G22620, AT2G30060, AT1G06002, AT1G60010, AT3G45525, AT3G48420, AT4G23740, AT3G14710, AT4G33985, DL1, MIR168b, AT3G56020, AT1G29180, PUP19, AT3G04184, AT1G56540, AT4G13690,
AT1G48970, AT1G05450, AT2G16594, MIR860, CYP705A22, AT5G48020, AT1G28790, MIR319a, WRKY11, AT1G49850, AL4, AT4G16141, AT5G41660, MIR169k, AT3G29430, SCAR4, GLP5, AT3G52520, AT5G53080, AT5G40275, PDV2, AT5G44568, AT2G28120, AT1G76440, AT2G27500,
AT4G01700, VGDH2, AT4G30640, AT1G56060, PK3, AT4G20390, AT3G01850, AT4G18460, AT4G10613, NIP2;1, TH8, AT1G73970, AT3G01513, WRKY19, AT1G45246, GTR2, AT1G59865, NHX4, AT5G62460, AT5G12060, AT2G35250, AT1G64330, AT3G13880, AT2G22880, HRD,
AT2G01010, AT5G52815, AT3G62220, AT4G13955, AT1G75460, MEE32, RLP38, SCRL21, AT1G72290, AT2G22030, PUB22, CCoAOMT1, AT1G25682, AT5G10605, AT3G53810, SUMO3, TRA2, AT5G54240, FUR1, AT2G43620, EDA8, SETH2, AT5G46510, AT5G12110, WAVE5,
INT4, AT4G27700, AT1G10530, AT3G06890, AT5G41170, AT5G01890, AT1G31090, SULTR1;2, AT1G77290, AT1G05020, GH9B1, SCPL27, AT3G22510, AT3G28570, AT4G14280, AT2G32030, AT4G17020, XTH12, IRT1, AT3G28810, AT3G51340, AT4G19865, WRKY17, AT5G59790, AT3G55646,
AT2G27590, AT2G22160, AT2G14690, AT4G25030, MED6, AT4G23860, AT5G32440, BIK1, CYP718, AT5G19230, AT1G76600, ICK6, PPC1, AT3G01860, AT3G13820, AT5G51520, AT3G62810, AT3G54740, AT1G28750, ACA.l, OTP80, RLP13, AT4G01180, AT4G30030, AT3G13226,
AT3G52580, AT1G02590, AT5G35526, AT1G10400, AT3G18779, LSF1, AT4G14500, AT4G08555, AT1G49000, AT2G17036, PRX52, RAP2.10, SYP131, CRK24, CYP81D7, AT3G45180, AT3G48220, AT4G24970, AT2G01740, UBC25, AT2G20760, AT1G14688, AT2G44220, AT5G03370, OVA5,
AT1G31875, AT4G11610, AT1G16670, BAM7, AT5G22070, AT4G08360, ABCG41, AT4G31760, AT5G13210, AT1G29670, AT1G66080, AT2G32170, AT3G15430, AT1G10745, AT4G13180, AT4G23440, LEA14, AT3G10195, AT5MAT, AT3G17920, AT5G44900, MPK20, GSTU22, AT1G52720, AT3G46730,
PGDH, MIR778, AT5G14700, ECHIA, AT5G59650, AT3G47150, SCRL19, AT1G05170, AT5G39250, AT3G54680, ELF4, AT5G23520, AT4G29770, ATSAC1B, DCAF1, AT5G19700, HEMG2, AT5G50880, TI1, AT1G48330, AT4G16400, AT5G25930, AT4G16195, PROPEP4, PUB23,
AT2G33970, WAG1, AT2G38900, AT4G03565, AT5G01130, TLP9, SPL, AT1G18390, CYSB, AT3G01920, AT5G17262, AT3G26616, RAP2.7, AT3G53170, AT4G16190, AT2G01300, AT4G10465, MIR399f, AT2G28570, AT3G17410, AT1G10340, TSBtype2, CAM2, KCS4, AT3G09060,
CYP71A14, MES14, RLP52, IRX14, AT1G62181, AT5G25860, OBE1, AT1G68730, AT1G03660, AT4G39952, NP1, AT1G62010, AT5G18150, AT1G74280, AT1G78550, AT3G46190, AT3G51220, AGL91, AT1G21380, TLP10, AT5G11360, AT4G33280, SDR5, PLIM2b, AT3G06895,
NdhS, AT5G44600, AT4G03295, AT5G08520, AT4G04960, ASA1, AT3G20360, ACA2, AT2G42110, AT3G05730, EMB2766, AT5G13950, AT5G21090, AT5G41680, RGXT2, RPS2, AT3G50337, RLP2, AT5G64540, AT1G24210, EMB3123, NiaP, CASP4, AT5G01250, AT1G03370,
FLS4, AT1G14990, AT3G58950, pEARLI4, YSL4, AT4G11630, AT4G03440, MYA1, MLO12, AT1G51860, AT2G05160, SPS1F, AT5G55100, KU80, AT2G31862, MAPKKK13, AT4G03020, AT2G29600, ILA, AT4G20470, AT1G23120, RFO1, ARI16, AT3G03610, AT3G15120,
AT3G59210, AT5G41670, LHY, AT1G03290, DABB1, UMAMIT37, AT5G53940, NRPB3, AT5G03380, AT5G11225, AT4G30490, AT1G29290, AT4G24175, AT3G22800, AT5G45020, PHO2, AT1G79600, AT3G47090, AT4G16710, AT4G16162, IPK2a, AT5G47300, CYP705A9, AT4G15563, AT1G74770,
PME1, UVR8, AT1G30755, MYB23, AT1G02040, CRK34, AT3G21781, AT5G05400, AT4G10603, PANK2, AT3G09040, AT3G04590, AT3G12150, TBL15, AT1G15450, AT5G40590, AT2G41750, AT1G12990, AT5G25530, AT5G18360, MTP11, AT3G60470, AT2G42390, AT3G21650, SIP1A,
MAF5, AT2G36440, CAT2, AT2G10014, AT4G32360, UBP1B, AT5G61550, AT5G66490, AT5G10540, AT3G02840, AT5G06940, AT1G77525, AT4G00350, AT4G17215, AT3G11640, MC7, AT5G11910, AT3G60860, DFR, OFP2, AT5G48440, AT3G09410, AT5G47290, EDA18, CARA,
PHS1, AT3G32047, AT5G35320, AT2G37320, AT3G20640, AT1G31390, AT2G28755, AT4G29450, RLP46, AT3G19615, HB32, TGA6, AT5G54460, AT1G79570, AT5G66270, AT3G07300, AT3G03845, AT1G49290, AT5G58000, AT2G01990, AT2G15560, AT1G30060, AT4G09130, AT5G57747, CYP705A2,
AT4G34550, TPR1, AT1G58070, GAMMA-H2AX, CIPK13, CYP705A1, CHI, AT3G09925, HAM2, CNGC17, XDH2, AT2G30984, AT5G01670, AT4G11550, AT3G05390, MVD1, AT2G29065, CaS, NIP4;2, AT4G33100, PUP7, MO1, FRK1, AT5G53486, AT4G34170,
ATHM2, PC-MYB1, AT2G03330, RALFL22, ACX5, AT5G53030, AT2G12461, AT5G38020, MUR4, AT1G08310, MYB107, AT1G23590, PHT1;2, AT2G14160, AT1G33590, AT3G26440, CCR1, PSK6, AT1G76220, AT5G10890, AT3G09430, EDS5, AT5G28040, TOP1BETA, AT3G49610,
AT1G52440, AT5G16810, AT5G17570, ICK3, ABCG28, AT1G68920, SAUR63, AT5G14230, OFP17, CAM3, IDL3, AT5G08450, AT3G54750, AT4G32460, AT4G01860, ETG1, AT2G26380, MEK1, DCL1, AT1G06260, AT5G47800, AT1G59835, TOM22-I, AT1G27170, PLL2,
AT1G12250, AT5G51260, AT3G22020, AT4G17250, GAMT2, AT2G46160, AT3G18930, AT2G37780, ACD6, GLDH, AT5G07135, AT5G35604, AT4G31130, RFC3, AT1G67620, PTAC3, AT4G03290, CRK38, AT3G13335, PSK3, POLA2, PP2-A3, UGT72B3, AT2G36695, AT1G35250,
NHO1, SP1L4, AT4G20820, AT5G10460, ARFA1E, EHD2, EMB3127, AGL66, AT4G16235, PBCP, RABA1e, MYB120, AT5G13500, Kin3, AT1G56380, AT3G55780, IDD2, AT3G59470, CERK1, AT3G48200, PP2-A8, PUB54, GH3.17, AT2G01021, CYP76C7,
GLR2.1, AT1G55750, AT5G37480, AT2G33140, TFL1, AT3G12100, RBL6, AT1G60420, AT3G18350, CRK11, AT5G38212, AT5G51410, AK-HSDH II, LPR1, AT5G38990, AT5G23903, AT3G48240, AT1G06135, AT2G17043, AT5G44585, SNOR37-2, AT5G23340, AT1G33900, AT5G59070, AT3G63050,
ZIP5, SAG21, AT5G15870, AT5G38340, MIZ1, WRKY22, PUP8, MYB58, AT1G70590, SNRK2.7, AT3G27870, BSK1, AT5G11830, AT1G26650, MIR773a, ATGLR1.2, AT1G28940, AT5G63080, AT4G36510, AT1G15030, AT3G31051, AT2G30650, AT1G07330, AT1G76350, AT4G16630,
BIO1, AT5G59350, AT3G58470, AT3G20820, MSRB2, ENGase85A, ARC5, AT1G49800, AT1G65486, TET3, AT1G06923, AT1G22320, PGGT-I, ABCC6, AT2G17723, AT5G48830, AT1G69450, PDIL1-3, NF-YB12, RDUF1, AT5G58660, AT5G57960, AT2G34580, AT5G20060, CP1,
XT2, RAPTOR2, AT2G23321, AT2G42060, EXO70H7, DSS1(V), ckl4, AT1G18420, TET4, GFAT, AT1G34360, AT2G16530, SWEET2, AT5G11130, AT3G48209, AT2G12170, GCL2, AT4G24780, AT1G72060, ELF5A-3, EMB2768, STN7, AT3G02790, AT5G55600, AT5G63168,
AT5G64830, AT3G22250, AT4G22850, AT4G12270, AT1G18382, HYD1, SLAH4, AT5G11940, AT1G10000, GH3.9, AT3G61763, CYP59, AT5G25450, AT1G12030, AT1G02810, MYB10, AT3G06125, MPK3, AT3G44230, AT1G22330, COV1, AT4G34480, AT5G07610, PUB17, AT3G58193,
ABCC11, AT2G04115, AT3G22600, AT5G38440, AT3G01740, AT5G38950, AT4G09770, AT1G66440, AT1G27890, SRS2, AT2G33793, LUT1, FH8, AT5G51510, AT2G17740, BAK1, AT4G11680, AT1G54890, AT5G06480, IRX15-L, AT1G49032, AT1G20310, AT3G30456, PIRL2, AT3G61770,
AT5G33330, AT5G02530, MYB25, AT3G45080, SDH2-3, AT5G07150, AT5G25440, Pol{lambda}, AT4G19970, SEP1, BZIP17, AT2G41950, TLP1, BSK7, DRIP1, AVA-P4, ABCB11, AT2G24170, EP1, AT3G08910, AT1G23205, RCD1, KCS20, SEC, VIIIA,
FCLY, UGT71C5, AT3G46170, PROPEP3, AT2G21160, AT2G05140, AT2G02730, AT4G22230, FBH1, HAT3, AT1G26270, AT5G28210, VIP5, PEN2, FRO3, AT2G39420, AT1G08350, CYP705A25, CTC1, AT3G46690, RNS2, AT1G05550, AT3G25950, AT4G02405, AT4G03965,
2A6, AT3G03680, AT5G62420, AT5G66240, AT3G59780, AT3G46850, AT3G12950, ULP1A, PIRL1, AT3G26950, AT1G30700, AT1G01100, PI4K GAMMA 1, AT1G45238, AT2G27310, AT1G30660, HRS1, AT5G44550, AT4G00005, PLL4, AT2G24620, KTI1, AT2G02610, SPI, AT2G18110,
emb1967, DG1, AT2G32295, AT2G33960, AT1G68080, AT5G02815, AT1G64850, AT1G64380, AT3G46480, AT2G23700, AT2G43610, SARA1A, AT5G06120, AT5G62770, AT4G16563, AT3G10790, SOG1, YLS7, AT3G18620, CO, RABA5a, emb1513, AT1G21320, AGL15, SZF1,
AT1G24440, CHX9, AT5G65980, NRPB5, PUP12, LYM2, AT1G48640, CSLB01, AT5G42440, AT5G37210, ATB' GAMMA, SCPL19, AT3G27110, HSP17.6A, AT1G20870, AT5G16700, AT1G49030, AT2G14255, SDN2, AT5G46960, AT5G46650, AT1G71910, NPY5, AT1G19430, AT3G50710,
AT5G10690, AT4G00810, AT2G37310, AT3G15710, AT4G35270, LEA3, AT3G06142, NS1, SUB1, NRPB12, WAKL6, AT4G34150, AT1G30720, AT3G43950, AT3G58940, ABCB12, AT4G32390, AT3G48400, AT1G34040, AT1G72120, AT5G39000, AT5G48540, AT4G24231, SULTR3;2, CB5-A,
sks11, RK3, APTX, ALAAT2, AT1G07170, AT2G18140, AT5G47600, AT5G19350, AT1G74990, AT2G02550, AT2G28460, SIEL, AT4G22530, AT3G06780, AT1G24062, AT1G05577, RIN3, AT1G71170, AT1G34050, FUT6, AT5G48605, AT4G28330, HB26, AT1G29179, AT2G27660,
LCR9, WRKY36, CYP71B2, SHB1, AT2G28770, MLO2, IGMT2, AT1G48990, TBL2, SMP1, DRT101, AT5G48660, AT5G09345, AT5G22460, NEK4, AT2G07362, RPL10B, MKS1, AT4G13760, ALPHA-VPE, ALF5, HBP1, AT1G69660, EC1.4, SPHK1,
AT5G41720, AT2G40113, SGT1A, AT4G03135, GSA2, AT4G23915, SRFR1, AT3G10290, AT2G40600, AT1G67035, AT3G10300, AT5G50030, AT3G14140, AT5G08430, AT1G28990, AT5G11500, RAC6, BLI, AT3G12910, AT4G11355, AT3G09470, AT5G07040, AT2G40205, GLB1, AT3G46600,
AT1G51790, LHCA2, AT5G42420, RAV2, AT1G66360, AT1G11330, AT4G39280, AT4G14815, AT5G60270, AT1G26130, IAA14, AT3G62330, AT3G47550, ABCB24, TDR1, AT3G13500, AT1G61910, MSI1, RECA2, AT3G16175, AT4G37550, TBP1, YUC8, ATR2, PYD2,
EMB3147, RL5, MORF4, LECRKA4.3, AT1G49020, AT2G45670, ILL3, LOG2, TMKL1, AT4G01780, FUT10, AT3G57760, AT4G11000, AT3G59830, AT1G77810, AT3G61390, AT1G02030, AT4G28703, AT1G67270, AT5G60750, AT1G21730, DBR1, AT3G61755, AT2G32110, AT4G05250,
AT1G07476, CHX6A, CAMS1, AT3G06950, AT1G11572, GGPS4, AT5G37650, AT2G20930, AT2G36470, AT5G55132, AT4G17700, RTFL4, GSTU3, AT1G63560, NUDX27, RPT6A, AT1G23530, HB-7, LUL4, AT1G28830, PRR7, AT3G44718, AT5G42740, AT5G60710, AT5G07740,
AT5G56452, AT5G54855, XBAT34, AT3G49130, LPA1, AT4G12850, IIL1, AT5G07600, ASB1, AT5G39020, HIT1, AT1G31080, AT1G28970, AT1G69790, PHT1;1, CRK31, AT3G50390, UF3GT, AT3G05460, BSU1, AT4G27620, CK1, MLH1, ATS2, AT5G13890,
AAE18, AT4G25707, AT1G52200, AT4G33830, AT5G42010, AT3G54440, AT4G24050, AT5G60760, AT5G44375, AT3G16552, AT5G06990, AT5G62930, AT1G71280, PUB14, COS1, AT5G22270, AT4G32060, AT4G14810, AT2G30180, AT4G25740, AT3G59610, AT4G15545, AT1G69160, AT2G44360, DCP5,
AT4G18501, GA2OX4, HXK1, AT3G16940, MYB31, AT1G33710, AT1G53120, AT3G45410, AT1G02670, NF-YC8, AT3G17770, PAP7, AT5G51180, FSD3, AT5G40540, AT5G06400, AT5G24610, AT1G02360, AT2G29995, AT4G23090, AT4G33910, AT1G33880, ELI3-1, AT2G04740, MAP65-4,
MKK2, TBL32, AT3G23690, SS3, AT1G78500, AT2G35830, AT1G11320, AT2G18200, AT3G22060, AT2G24130, AT4G01960, AT1G15890, AT2G33950, AT3G10250, PSF1, AT1G44780, AT1G63580, AT4G12870, AT4G04480, AT1G70810, AT2G18980, AT4G25580, AT5G67410, AT1G17010, AT1G02490,
AT4G31460, TOC34, CYP81D5, AT3G01400, AT2G25310, AT1G17610, AT3G63270, AT5G43960, TTL3, HR4, AT5G54700, AT5G66390, RAD51, MEE39, AT1G53325, AT2G21840, AT2G21550, AT5G39365, HA7, AT5G41290, SCN1, AT2G37240, CYP71B32, LAC10, MYB19,
AT4G24160, AT1G63730, PnsL2, PROPEP2, AT1G21000, AT4G23330, AT2G33090, AT1G19390, AT4G32870, DEL3, AT1G10040, AT-HSFB2B, ABCG43, MYB59, AT5G08460, D-CDES, AT1G63530, AT1G22660, AT4G25680, AT1G59910, WRKY72, AT4G09420, ATM1, AT2G26360, PP2C74,
SPL1, ENODL9, AT1G63660, SPT42, PTAC15, AT5G51270, NAC052, SOL1, AT1G26930, AT1G11500, AT1G30050, RGF2, QSOX1, AT1G68940, LUH, TTR1, AT3G62850, AT5G20030, AUD1, HCF153, AT4G08380, AT4G22785, AT3G24518, XRCC4, AT1G70185,
SYP111, AT1G74270, AT2G19050, AT3G01325, CDPK19, AT1G74440, AT1G63522, GSR 1, AT5G24240, WHY1, HB25, AT5G28630, AT1G19240, AT5G25585, CNGC3, AT3G15200, AT1G19880, PHF1, AT5G59060, PER4, AT1G54445, TRY, AT5G18160, AT5G25260, AT5G48700,
VRN5, MAPKKK5, UBP11, PDIL2-2, AT2G14878, AT1G15810, SGR9, AT4G01740, BZIP49, AT1G22040, AT3G01820, ENGase85B, FBW2, UTR1, TO1, CRK10, AT2G41451, AT1G66780, AT3G12977, KAC1, AT2G39040, HAOX1, AT1G61050, AT2G01400, AT5G11325,
AT1G05370, AMT1;1, AT3G04721, AT2G42170, AT4G32000, AT3G02710, AT4G10220, AT5G62150, NAC032, AT5G07380, AT5G05365, WAKL5, AT4G13130, ACLA-1, GLOX1, IAA2, AT1G11925, AT1G16930, SYN1, MS2, GOS11, AT3G18250, AT3G57700, AT1G13750, AT3G26235,
AT2G45850, AT2G23450, PCN, AT5G06660, GSL09, AT5G52970, AT1G66530, AT5G62860, CYP81K1, AT2G30032, LIL3:1, AT3G51440, AT5G56075, AT4G13615, AT2G15220, AT2G20350, AT5G14020, NAXT1, AT3G15930, AT2G01480, AT4G03460, AT5G54220, AT1G01115, AT-HF, AT1G45240,
AT3G57640, MRPL11, AT3G24360, AT5G18210, AT1G77655, WRR4, AT5G25050, ESP, FQR1, AT1G28815, AT2G22230, AT1G21150, AT5G49920, AT1G71530, AT2G47550, AT1G26410, AT5G16140, XLG2, AT5G25820, AT5G59945, RKP, PYL3, AT3G58480, AT5G59270, AT2G35208,
RHS19, AT5G49525, AT5G63085, AT2G20835, ROPGEF6, AT2G38255, PLDBETA1, AT3G27400, ATOBGM, CCB4, AT3G21620, AT1G20380, AT4G16200, RPL12-C, ATSYTF, AT1G03590, AT1G22550, AT3G03272, NPC1, AT5G44920, AT3G17070, BGAL12, AT2G39170, ENDO2, AT4G20080,
AT1G12160, WDR5b, AT2G27390, GRP19, AT1G53370, INT3, CYP81K2, CRK18, CHX17, NAC015, AT4G36390, GH9B17, AT1G24230, AT5G22920, AT4G20160, AT5G27495, BPM5, CAX5, CYP71B34, AT3G15220, NSL1, AT3G01202, EXL7, AT4G27840, GRF7,
RHA1, AAE7, AT3G17225, AT2G36885, AT3G51360, XDH1, AT5G11970, AT5G48140, AT2G14635, AT1G20640, KAT3, AT4G28650, BPEp, AT3G13437, SIB2, AT5G25770, AT4G22030, NAC001, AT1G03030, CCP3, AT5G55150, RPL4, AT3G61660, AT5G01350, SCE1

Regulon: WRKY65 binding targets
Family: WRKY
Product: WRKY DNA-binding protein 65
GEO sample: GSM1925729
